ANAPC10 (Homo sapiens): relations recorded in MSigDB transcription factor motif sets

ANAPC10 has its expression controlled by ATF2; ATF3; CREB1; E2F1; JUN; MAX; MECOM; MEF2A; MYC; MYOD1; NF1; NKX2-1; NR3C1; REPIN1; SREBF1; YY1.